Set: TRIAP1
Species: Homo sapiens
Database: Harmonizome dataset Pathway Commons Protein-Protein Interactions
Description: TP53 regulated inhibitor of apoptosis 1.  (NCBI Entrez Gene Database, 51499)
Link: http://www.ncbi.nlm.nih.gov/gene/51499
Set type: interacting protein
Association: protein-protein associations from low-throughput or high-throughput protein-protein interaction data
Measurement: association by data aggregation

Genes (7):
- AMY2A (amylase alpha 2A)
- BAG3 (BAG cochaperone 3)
- HSPA4 (heat shock protein family A (Hsp70) member 4)
- TP53 (tumor protein p53)
- HSPA1B (heat shock protein family A (Hsp70) member 1B)
- UBC (ubiquitin C)
- APAF1 (apoptotic peptidase activating factor 1)
